Organism: Rattus norvegicus
Source: miEAA, GO Annotations indirect mature

microRNAs (12):
rno-let-7d-3p, rno-miR-101a-3p, rno-miR-133a-5p, rno-miR-146a-5p, rno-miR-200a-3p, rno-miR-203a-3p, rno-miR-206-3p, rno-miR-214-3p, rno-miR-29a-3p, rno-miR-34a-3p, rno-miR-34a-5p, rno-miR-433-3p

microRNA set: epithelial to mesenchymal transition (GO:0001837)
